microRNA set: GO0006338 chromatin remodeling
Species: Homo sapiens
Database: miEAA, miRWalk GO mature

microRNAs (130):
- hsa-let-7a-5p
- hsa-let-7b-5p
- hsa-let-7c
- hsa-let-7c-5p
- hsa-let-7d-5p
- hsa-let-7e-5p
- hsa-let-7f-5p
- hsa-let-7g-5p
- hsa-miR-1-3p
- hsa-miR-100-5p
- hsa-miR-101-3p
- hsa-miR-103a-3p
- hsa-miR-106a-5p
- hsa-miR-106b-5p
- hsa-miR-107
- hsa-miR-10a-5p
- hsa-miR-10b-5p
- hsa-miR-1180-3p
- hsa-miR-1226-3p
- hsa-miR-1229-3p
- hsa-miR-124-3p
- hsa-miR-125b-5p
- hsa-miR-1260b
- hsa-miR-130b-3p
- hsa-miR-130b-5p
- hsa-miR-132-3p
- hsa-miR-135a-5p
- hsa-miR-140-5p
- hsa-miR-145-5p
- hsa-miR-148a-3p
- hsa-miR-148b-3p
- hsa-miR-149-5p
- hsa-miR-150-5p
- hsa-miR-151a-5p
- hsa-miR-155-5p
- hsa-miR-15a-5p
- hsa-miR-16-5p
- hsa-miR-17-5p
- hsa-miR-181a-2-3p
- hsa-miR-181a-5p
- hsa-miR-181b-5p
- hsa-miR-183-5p
- hsa-miR-186-5p
- hsa-miR-18a-3p
- hsa-miR-18a-5p
- hsa-miR-191-5p
- hsa-miR-192-5p
- hsa-miR-193b-3p
- hsa-miR-196a-5p
- hsa-miR-198
- hsa-miR-199a-3p
- hsa-miR-199a-5p
- hsa-miR-19a-3p
- hsa-miR-19b-3p
- hsa-miR-203a-3p
- hsa-miR-204-5p
- hsa-miR-20a-5p
- hsa-miR-21-5p
- hsa-miR-212-3p
- hsa-miR-215-5p
- hsa-miR-22-3p
- hsa-miR-221-3p
- hsa-miR-222-3p
- hsa-miR-223-3p
- hsa-miR-23a-3p
- hsa-miR-23b-3p
- hsa-miR-24-3p
- hsa-miR-25-3p
- hsa-miR-26a-5p
- hsa-miR-26b-5p
- hsa-miR-27b-3p
- hsa-miR-28-5p
- hsa-miR-296-3p
- hsa-miR-29b-3p
- hsa-miR-302b-3p
- hsa-miR-30a-5p
- hsa-miR-30b-5p
- hsa-miR-30c-5p
- hsa-mir-31
- hsa-miR-31-5p
- hsa-miR-32-5p
- hsa-miR-320a-3p
- hsa-miR-320b
- hsa-miR-324-3p
- hsa-miR-324-5p
- hsa-miR-328-3p
- hsa-miR-331-3p
- hsa-miR-335-5p
- hsa-miR-33b-5p
- hsa-miR-342-3p
- hsa-miR-342-5p
- hsa-miR-34a-5p
- hsa-miR-34b-3p
- hsa-miR-34b-5p
- hsa-miR-34c-5p
- hsa-miR-365a-3p
- hsa-miR-373-3p
- hsa-miR-375-3p
- hsa-miR-378a-3p
- hsa-miR-423-3p
- hsa-miR-423-5p
- hsa-miR-424-5p
- hsa-miR-425-5p
- hsa-miR-429
- hsa-miR-448
- hsa-miR-449a
- hsa-miR-449b-5p
- hsa-miR-449c-5p
- hsa-miR-451a
- hsa-miR-455-3p
- hsa-miR-484
- hsa-miR-505-5p
- hsa-miR-532-3p
- hsa-miR-548b-3p
- hsa-miR-615-3p
- hsa-miR-652-3p
- hsa-miR-671-5p
- hsa-miR-675-5p
- hsa-miR-7-5p
- hsa-miR-744-5p
- hsa-miR-877-3p
- hsa-miR-9-5p
- hsa-miR-92a-3p
- hsa-miR-92b-3p
- hsa-miR-93-3p
- hsa-miR-93-5p
- hsa-miR-935
- hsa-miR-96-5p
- hsa-miR-98-5p
- hsa-miR-99a-5p
